Organism: Homo sapiens
Source: DoRothEA, low-confidence levels D and E
Confidence scale: A (highest, curated) to E (lowest, predicted from motifs or co-expression)

Confidence E, positive mode of regulation (48):
- ACOT2 (acyl-CoA thioesterase 2)
- ADAM29 (ADAM metallopeptidase domain 29)
- ADAM30 (ADAM metallopeptidase domain 30)
- ALDH9A1 (aldehyde dehydrogenase 9 family member A1)
- AMACR (alpha-methylacyl-CoA racemase)
- BANF2 (BANF family member 2)
- CDH1 (cadherin 1)
- CDK11A (cyclin dependent kinase 11A)
- CHCHD7 (coiled-coil-helix-coiled-coil-helix domain containing 7)
- CPN1 (carboxypeptidase N subunit 1)
- CSN3 (casein kappa)
- CYLC1 (cylicin 1)
- DIS3L (DIS3 like exosome 3'-5' exoribonuclease)
- DNAJC30 (DnaJ heat shock protein family (Hsp40) member C30)
- FAM50B (family with sequence similarity 50 member B)
- GPD1L (glycerol-3-phosphate dehydrogenase 1 like)
- HOXA10 (homeobox A10)
- HOXA3 (homeobox A3)
- HOXA5 (homeobox A5)
- HOXA6 (homeobox A6)
- HOXA9 (homeobox A9)
- HOXB7 (homeobox B7)
- HOXC6 (homeobox C6)
- IARS2 (isoleucyl-tRNA synthetase 2, mitochondrial)
- IVL (involucrin)
- KRT10 (keratin 10)
- LCE1D (late cornified envelope 1D)
- MCM2 (minichromosome maintenance complex component 2)
- MRPL2 (mitochondrial ribosomal protein L2)
- MRPS35 (mitochondrial ribosomal protein S35)
- NKX2-2 (NK2 homeobox 2)
- NT5DC1 (5'-nucleotidase domain containing 1)
- NTPCR (nucleoside-triphosphatase, cancer-related)
- OLFM1 (olfactomedin 1)
- PEX7 (peroxisomal biogenesis factor 7)
- PIGS (phosphatidylinositol glycan anchor biosynthesis class S)
- PNLIPRP3 (pancreatic lipase related protein 3)
- PTH (parathyroid hormone)
- PXMP4 (peroxisomal membrane protein 4)
- QNG1 (Q-nucleotide N-glycosylase 1)
- RAVER1 (ribonucleoprotein, PTB binding 1)
- SDHA (succinate dehydrogenase complex flavoprotein subunit A)
- SMR3B (submaxillary gland androgen regulated protein 3B)
- TERT (telomerase reverse transcriptase)
- TGM1 (transglutaminase 1)
- VIM (vimentin)
- ZNF213 (zinc finger protein 213)
- ZNF362 (zinc finger protein 362)

Transcription factor: HOXA7 (homeobox A7)
